# POLR1H (RNA polymerase I subunit H)

Organism: Homo sapiens
Source: TFLink, small- and large-scale evidence

Targets (2):
ABCB1, BCL2
